Organism: Homo sapiens
Source: Harmonizome dataset Guide to Pharmacology Chemical Ligands of Receptors
Set type: ligand (chemical)
Association: receptor-ligand (chemical) associations by expert curation
Measurement: association by literature curation

Genes (1):
PTGS1

Set: bromfenac
Amfenac in which the the hydrogen at the 4 position of the benzoyl group is substituted by bromine. It is used for the management of ocular pain and treatment of postoperative inflammation in patients who have undergone cataract extraction. It was withdrawn from the US market in 1998, following concerns over off-label abuse and hepatic failure. (Chemical Entities of Biological Interest Ontology, CHEBI_240107)
Link: http://www.guidetopharmacology.org/GRAC/LigandDisplayForward?ligandId=7131
